Organism: Mus musculus
Source: Alliance of Genome Resources curated wild-type expression
Aspect: anatomical structure
Further genes annotated only to more specific terms: 7299

Genes expressed here (16):
- Asns (asparagine synthetase): (TS28, RT-PCR) PMID:24139043
- Casp3 (caspase 3): (TS24, immunohistochemistry) PMID:32404061
- Cep164 (centrosomal protein 164): (TS27, knock-in reporter) PMID:31990917
- Crx (cone-rod homeobox): (TS22, RNA in situ) PMID:19936203
- Ephb3 (Eph receptor B3): (TS25, immunohistochemistry) PMID:19515977
- Foxg1 (forkhead box G1): (TS24, western) PMID:21368052; (TS24, RT-PCR) PMID:21368052
- Gjb2 (gap junction protein, beta 2): (TS24, RT-PCR) PMID:14686892
- Grin2b (glutamate receptor, ionotropic, NMDA2B (epsilon 2)): (TS24, RT-PCR) PMID:14686892
- Gsk3b (glycogen synthase kinase 3 beta): (TS28, western) PMID:12065620
- Gsx2 (GS homeobox 2): (TS23, western) PMID:21368052
- Lhx5 (LIM homeobox protein 5): (TS22, RNA in situ) PMID:19923199
- Mir9-1 (microRNA 9-1): (TS23, RT-PCR) PMID:21368052; (TS22, RT-PCR) PMID:21368052; 1 more
- Mir9-2 (microRNA 9-2): (TS24, RT-PCR) PMID:21368052
- Mir9-2hg (Mir9-2 host gene): (TS24, RT-PCR) PMID:21368052; (TS23, RT-PCR) PMID:21368052; 1 more
- Mir9-3 (microRNA 9-3): (TS24, RT-PCR) PMID:21368052; (TS22, RT-PCR) PMID:21368052; 1 more
- Nr2e1 (nuclear receptor subfamily 2, group E, member 1): (TS24, RT-PCR) PMID:21368052

Structure: cerebral hemisphere
Identifier: EMAPA:38023
Parent terms: part of telencephalon
Child terms with annotated genes: cerebral hemisphere white matter (203); cerebral hemisphere gray matter (7302)
